positive regulation of cell differentiation
Sus scrofa, Gene Ontology annotations

Any process that activates or increases the frequency, rate or extent of cell differentiation.

Identifier: GO:0045597
Synonyms: up regulation of cell differentiation; up-regulation of cell differentiation; upregulation of cell differentiation
Parent terms: is a regulation of cell differentiation; is a positive regulation of cellular process; is a positive regulation of developmental process
Regulates: positively regulates cell differentiation
Child terms with annotated genes: positive regulation of cell fate commitment (4); positive regulation of epithelial to mesenchymal transition (35); positive regulation of cell development (186); positive regulation of macrophage derived foam cell differentiation (12); positive regulation of epithelial cell differentiation (39); positive regulation of chondrocyte differentiation (10); positive regulation of fat cell differentiation (24); positive regulation of myeloid cell differentiation (61); positive regulation of myoblast differentiation (14); positive regulation of neuron differentiation (29); positive regulation of osteoblast differentiation (35); positive regulation of pigment cell differentiation (1); positive regulation of muscle cell differentiation (31); positive regulation of cardiac endothelial to mesenchymal transition (1); positive regulation of hematopoietic progenitor cell differentiation (3); positive regulation of cardiocyte differentiation (8); positive regulation of mesodermal cell differentiation (2); positive regulation of stem cell differentiation (12); positive regulation of skeletal muscle cell differentiation (3); positive regulation of tendon cell differentiation (1); positive regulation of vasculogenesis (8)
Aspect: biological process
Further genes annotated only to more specific terms: 383
Evidence codes: IBA biological aspect of ancestor; IEA electronic annotation; ISS sequence or structural similarity

Genes annotated directly (2):
- PTN (pleiotrophin): involved in, ISS; IEA
- CCN2 (cellular communication network factor 2): involved in, IBA; IEA

Genes annotated directly: involved in, IEA (19):
AGER BMP2 BMP7 BMPR2 DLX1 DLX2 GDF6 GDPD5 INSM1 ISL1 JAG1 KDM1A MTOR NEUROD1 NEUROD4 NOTCH3 PLA2G3 WNT3 ZNF268

Genes annotated directly: involved in, IBA (7):
- CCN1 (cellular communication network factor 1)
- CCN3 (cellular communication network factor 3)
- CCN4 (cellular communication network factor 4)
- CCN5 (cellular communication network factor 5)
- CCN6 (cellular communication network factor 6)
- FGFR1 (fibroblast growth factor receptor 1)
- PPP1R13L (protein phosphatase 1 regulatory subunit 13 like)
